# decreased copper import

Organism: Schizosaccharomyces pombe
Source: PomBase single-locus phenotype annotations

A cellular process phenotype observed in the vegetative growth phase of the life cycle in which the import of copper ions into a cell occurs to a lower extent than normal.

Genes whose perturbation gives this phenotype (3):
- ctr6 (Cu transporter Ctr6): ctr6+ (wild_type, Overexpression, Substance quantification) PMID:12244050
- ctr5 (Cu transporter complex subunit Ctr5): ctr5delta (deletion, Substance quantification) PMID:11274192
- ctr4 (Cu(2+) transporter complex subunit Ctr4): ctr4delta (deletion, Substance quantification) PMID:11274192

Identifier: FYPO:0003284
Synonyms: decreased cellular copper import; decreased copper cation import; decreased copper import during vegetative growth; decreased copper import into cell; decreased copper ion import; decreased copper ion import across plasma membrane
Parent terms: is a abnormal copper import
